Organism: Rattus norvegicus
Source: miEAA, GO Annotations indirect mature

microRNAs (1):
rno-miR-98-5p

microRNA set: positive regulation of synaptic vesicle exocytosis (GO:2000302)
